A list of genes with exon usage changes in the nacc
Homo sapiens, Enrichr library Enrichr Users Contributed Lists 2020

Set type: gene lists contributed by users
Resource: https://maayanlab.cloud/Enrichr

Genes (44):
- KLHL2 (kelch like family member 2)
- SH3BGRL3 (SH3 domain binding glutamate rich protein like 3)
- TP53INP2 (tumor protein p53 inducible nuclear protein 2)
- NCOA5 (nuclear receptor coactivator 5)
- FLT1 (fms related receptor tyrosine kinase 1)
- PIP4K2A (phosphatidylinositol-5-phosphate 4-kinase type 2 alpha)
- ATXN10 (ataxin 10)
- DOCK3 (dedicator of cytokinesis 3)
- SLC24A2 (solute carrier family 24 member 2)
- RBFOX1 (RNA binding fox-1 homolog 1)
- TEX2 (testis expressed 2)
- GUF1 (GTP binding elongation factor GUF1)
- NCOA4 (nuclear receptor coactivator 4)
- ITM2B (integral membrane protein 2B)
- SEC24C (SEC24 homolog C, COPII component)
- AGFG2 (ArfGAP with FG repeats 2)
- HNRNPDL (heterogeneous nuclear ribonucleoprotein D like)
- TMX4 (thioredoxin related transmembrane protein 4)
- ING5 (inhibitor of growth family member 5)
- PUF60 (poly(U) binding splicing factor 60)
- PKP4 (plakophilin 4)
- FAM168A (family with sequence similarity 168 member A)
- RAC1 (Rac family small GTPase 1)
- CPSF6 (cleavage and polyadenylation specific factor 6)
- KCNQ5 (potassium voltage-gated channel subfamily Q member 5)
- PTPRR (protein tyrosine phosphatase receptor type R)
- VSNL1 (visinin like 1)
- NSF (N-ethylmaleimide sensitive factor, vesicle fusing ATPase)
- HECTD1 (HECT domain E3 ubiquitin protein ligase 1)
- SYNGAP1 (synaptic Ras GTPase activating protein 1)
- WIPF1 (WAS/WASL interacting protein family member 1)
- NCK2 (NCK adaptor protein 2)
- PDIA3 (protein disulfide isomerase family A member 3)
- RAPGEF4 (Rap guanine nucleotide exchange factor 4)
- SYT1 (synaptotagmin 1)
- EIF4B (eukaryotic translation initiation factor 4B)
- TSPAN2 (tetraspanin 2)
- PJA2 (praja ring finger ubiquitin ligase 2)
- RTN3 (reticulon 3)
- SERINC1 (serine incorporator 1)
- CRIM1 (cysteine rich transmembrane BMP regulator 1)
- RDX (radixin)
- AGTPBP1 (ATP/GTP binding carboxypeptidase 1)
- SON (SON DNA and RNA binding protein)
